# PD082536

Organism: Homo sapiens
Source: Probes & Drugs

Targets (8):
- AURKA (aurora kinase A): biochemical pActivity 6.43
- AURKB (aurora kinase B): biochemical pActivity 6.68
- CYP2C19 (cytochrome P450 family 2 subfamily C member 19): biochemical pActivity 5.95
- CYP2C9 (cytochrome P450 family 2 subfamily C member 9): biochemical pActivity 5.95
- CYP3A4 (cytochrome P450 family 3 subfamily A member 4): biochemical pActivity 5.0
- FLT3 (fms related receptor tyrosine kinase 3): biochemical pActivity 6.75
- KDR (kinase insert domain receptor): biochemical pActivity 6.32
- PLK4 (polo like kinase 4): biochemical pActivity 8.81
